Organism: Mus musculus
Source: miEAA, NPInter precursor

microRNAs (5):
- mmu-mir-148b
- mmu-mir-375
- mmu-mir-212
- mmu-mir-145a
- mmu-mir-150

microRNA set: NONMMUG011411
